# microtubule cytoskeleton

Organism: Saccharomyces cerevisiae S288C
Source: Gene Ontology annotations
Aspect: cellular component
Evidence codes: HDA high-throughput direct assay; IBA biological aspect of ancestor; IDA direct assay; IEA electronic annotation; IPI physical interaction

The part of the cytoskeleton (the internal framework of a cell) composed of microtubules and associated proteins.

Genes annotated directly (5):
- TUB4 (gamma-tubulin): located in, IEA
- MAD2 (spindle checkpoint protein MAD2): is active in, IPI with TYC1 PMID:42353152
- SHE1 (She1p): located in, HDA PMID:14562095; IEA
- TYC1 (Tyc1p): is active in, IDA PMID:42353152; IPI with MAD2 PMID:42353152
- ASE1 (Ase1p): located in, IEA

Genes annotated directly: is active in, IBA (12):
BUD14, CDC12, PAC1, SHS1, CIN4, CDC11, SPR3, CDC3, RBL2, SPR28, KAR3, CDC10

Further genes annotated to more specific terms (124):
- ADY3 (Ady3p)
- ADY4 (Ady4p)
- AME1 (Ame1p)
- APC1 (anaphase promoting complex subunit 1)
- ARP1 (actin-related protein 1)
- ARP10 (Arp10p)
- ASK1 (Ask1p)
- ATG11 (autophagy protein ATG11)
- BBP1 (Bbp1p)
- BFA1 (Bfa1p)
- BIK1 (Bik1p)
- BIM1 (microtubule-binding protein BIM1)
- BIR1 (survivin)
- BUB2 (Bub2p)
- BUD6 (formin-mediated actin nucleation enhancer)
- CBF2 (Cbf2p)
- CDC14 (phosphoprotein phosphatase CDC14)
- CDC15 (serine/threonine protein kinase CDC15)
- CDC31 (centrin)
- CDC5 (polo kinase CDC5)
- CDC7 (serine/threonine protein kinase CDC7)
- CIK1 (Cik1p)
- CIN8 (kinesin motor protein CIN8)
- CLB1 (B-type cyclin CLB1)
- CLB2 (B-type cyclin CLB2)
- CLB3 (B-type cyclin CLB3)
- CLB4 (B-type cyclin CLB4)
- CLB5 (B-type cyclin CLB5)
- CLB6 (B-type cyclin CLB6)
- CMD1 (calmodulin)
- CMG1 (Cmg1p)
- CNM67 (Cnm67p)
- CRM1 (exportin CRM1)
- CSA1 (Csa1p)
- CSM1 (Csm1p)
- DAD1 (Dad1p)
- DAD2 (Dad2p)
- DAD3 (Dad3p)
- DAD4 (Dad4p)
- DAM1 (Dam1p)
- DBF2 (serine/threonine-protein kinase DBF2)
- DBF20 (serine/threonine-protein kinase DBF20)
- DBF4 (protein serine/threonine kinase activating protein DBF4)
- DNM1 (dynamin-related GTPase DNM1)
- DSL1 (Dsl1p)
- DSN1 (MIND complex subunit DSN1)
- DUO1 (Duo1p)
- DYN1 (dynein heavy chain)
- DYN2 (dynein light chain)
- DYN3 (dynein light intermediate chain)
- EMG1 (18S rRNA pseudouridine methyltransferase)
- ESP1 (separase)
- FIN1 (Fin1p)
- GLC7 (type 1 serine/threonine-protein phosphatase catalytic subunit GLC7)
- HRR25 (serine/threonine protein kinase HRR25)
- HSK3 (Hsk3p)
- HSL7 (protein arginine N-methyltransferase)
- HYM1 (Hym1p)
- IBD2 (Ibd2p)
- IPL1 (aurora kinase)
- IRC15 (Irc15p)
- ISW2 (DNA translocase)
- JNM1 (Jnm1p)
- KAR1 (Kar1p)
- KAR9 (Kar9p)
- KIN3 (serine/threonine protein kinase KIN3)
- KIN4 (putative serine/threonine protein kinase KIN4)
- KIP1 (Kip1p)
- KIP2 (Kip2p)
- KIP3 (tubulin-dependent ATPase KIP3)
- LDB18 (Ldb18p)
- MAD1 (coiled-coil domain-containing protein MAD1)
- MGM1 (dynamin-related GTPase MGM1)
- MHP1 (Mhp1p)
- MLP2 (Mlp2p)
- MOB1 (Mob1p)
- MPC54 (Mpc54p)
- MPS1 (serine/threonine/tyrosine protein kinase MPS1)
- MPS2 (Mps2p)
- MPS3 (Mps3p)
- MTW1 (MIND complex subunit MTW1)
- NBL1 (borealin)
- NBP1 (Nbp1p)
- NDC1 (Ndc1p)
- NDJ1 (Ndj1p)
- NDL1 (Ndl1p)
- NIP100 (Nip100p)
- NNF1 (MIND complex subunit NNF1)
- NSL1 (MIND complex subunit NSL1)
- NUD1 (Nud1p)
- NUF2 (kinetochore-associated Ndc80 complex subunit NUF2)
- PAC11 (dynein intermediate chain)
- PDS1 (securin)
- PFS1 (Pfs1p)
- PRM3 (pheromone-regulated protein PRM3)
- RTS1 (protein phosphatase 2A regulatory subunit RTS1)
- SFI1 (Sfi1p)
- SGO1 (Sgo1p)
- SLD7 (Sld7p)
- SLI15 (Sli15p)
- SLK19 (Slk19p)
- SMY1 (Smy1p)
- SPC110 (Spc110p)
- SPC19 (Spc19p)
- SPC29 (Spc29p)
- SPC34 (Spc34p)
- SPC42 (Spc42p)
- SPC72 (gamma-tubulin complex subunit SPC72)
- SPC97 (gamma-tubulin-complex subunit SPC97)
- SPC98 (Spc98p)
- SPO13 (Spo13p)
- SPO21 (Spo21p)
- SPO74 (Spo74p)
- STU1 (Stu1p)
- STU2 (Stu2p)
- TEM1 (Ras family GTPase TEM1)
- TPD3 (protein phosphatase 2A structural subunit TPD3)
- TUB1 (alpha-tubulin TUB1)
- TUB2 (beta-tubulin)
- TUB3 (alpha-tubulin TUB3)
- VIK1 (Vik1p)
- VPS1 (dynamin-like GTPase VPS1)
- YKL222C (uncharacterized protein)
- YKR041W (uncharacterized protein)

Identifier: GO:0015630
Parent terms: is a cytoskeleton
Child terms with annotated genes: microtubule organizing center (79); spindle (67); microtubule (45); microtubule associated complex (21); cortical microtubule cytoskeleton (1)
